Organism: Homo sapiens
Source: Gene Ontology annotations
Aspect: biological process
Evidence codes: IBA biological aspect of ancestor; IDA direct assay; IEA electronic annotation

Genes annotated directly (4):
- FARS2: involved in, IDA PMID:10329163; IEA; IBA
- FARSA: involved in, IDA PMID:20223217; IEA; IBA
- FARSB: involved in, IDA PMID:20223217; IEA; IBA
- LRRC47 (leucine rich repeat containing 47): involved in, IEA

Complexes and other annotated entities (1):
- Phenylalanyl-tRNA synthetase complex: involved in, IDA PMID:20223217

GO term: phenylalanyl-tRNA aminoacylation
The process of coupling phenylalanine to phenylalanyl-tRNA, catalyzed by phenylalanyl-tRNA synthetase. The phenylalanyl-tRNA synthetase is a class-II synthetase. However, unlike other class II enzymes, The activated amino acid is transferred to the 2'-OH group of a phenylalanine-accepting tRNA. The 2'-O-aminoacyl-tRNA will ultimately migrate to the 3' position via transesterification.
Identifier: GO:0006432
Parent terms: is a tRNA aminoacylation for protein translation
